trans-synaptic signaling, modulating synaptic transmission
Rattus norvegicus, Gene Ontology annotations

Cell-cell signaling between presynapse and postsynapse, across the synaptic cleft, that modulates the synaptic transmission properties of the synapse.

Identifier: GO:0099550
Parent terms: is a modulation of chemical synaptic transmission; is a trans-synaptic signaling
Child terms with annotated genes: trans-synaptic signaling by BDNF, modulating synaptic transmission (4); trans-synaptic signaling by lipid, modulating synaptic transmission (2); trans-synaptic signaling by soluble gas, modulating synaptic transmission (1); trans-synaptic signaling by trans-synaptic complex, modulating synaptic transmission (8)
Aspect: biological process
Evidence codes: IBA biological aspect of ancestor; IEA electronic annotation; ISO sequence orthology

Genes annotated directly (7):
- Cbln1 (cerebellin 1 precursor): involved in, IBA; IEA; ISO
- Cbln2 (cerebellin 2 precursor): involved in, IBA; IEA; ISO
- Cbln4 (cerebellin 4 precursor): involved in, IBA; IEA; ISO
- Igsf21 (immunoglobin superfamily, member 21): involved in, IEA; ISO
- Neo1 (neogenin 1): involved in, ISO
- Nrxn1 (neurexin 1): involved in, ISO
- Nrxn3 (neurexin 3): involved in, ISO

Genes annotated directly: involved in, IBA (4):
- Cbln3 (cerebellin 3 precursor)
- C1ql3 (complement C1q like 3)
- C1ql4 (complement C1q like 4)
- C1ql2 (complement C1q like 2)

Further genes annotated to more specific terms (11):
Bdnf, Cnr2, Efnb3, F2r, Grid1, Grid2, Gucy1a1, Nptn, Ntrk2, Plat, Plg
